# Nasal Polyps

Organism: Homo sapiens
Source: Harmonizome dataset DisGeNET Gene-Disease Associations
Set type: disease
Association: gene-disease associations curated from genetic association studies
Measurement: genetic association by data aggregation from genome-wide association and other genetic association studies

Genes (474):
A2M ABCB1 ACKR3 ACOT7 ACTBL2 ACTG1 ACTG2 ADAM10 ADAM17 ADAM33 ADAMDEC1 ADRB2 AGER AGO2 AHR AHSA1 AICDA AIMP2 ALOX15 ALOX5 AMT ANG ANGPT1 ANGPT2 ANXA1
AP2A1 AREG ARG2 ARHGAP24 ARSA BACH2 BAX BCL2 BGN BIRC5 BPIFA1 BPIFB2 BRAF BSG C6 CASP3 CASP8 CAT CAV1 CBLIF CCDC39 CCDC40 CCL11 CCL13 CCL17
CCL18 CCL2 CCL20 CCL21 CCL22 CCL24 CCL25 CCL26 CCL27 CCL3 CCL4 CCL5 CCL7 CCN1 CCNO CCR1 CCR3 CCR4 CD14 CD163 CD180 CD19 CD1A CD1C CD207
CD274 CD40 CD40LG CD68 CD69 CD83 CFAP298 CFAP300 CFTR CHI3L1 CHIA CHIT1 CIITA CKAP4 CLC CLCA1 CLCN2 CLCN3 CLDN1 CLDN4 CLDN7 CLEC4C COL18A1 COL26A1 COX5A
COX8A CPA3 CPA4 CPB2 CPOX CRK CRLF2 CSF2 CST1 CTNNB1 CTTN CXCL1 CXCL12 CXCL8 CXCR5 CYP2S1 CYSLTR1 CYSLTR2 DCBLD2 DCN DECR1 DEFB4A DEFB4B DMBT1 DNAAF1
DNAAF11 DNAAF19 DNAAF2 DNAAF3 DNAAF4 DNAAF5 DNAAF6 DNAH1 DNAH11 DNAH5 DNAI1 DNAI2 DNAJB13 DNAL1 DRC1 DRC2 DRC4 EBAG9 ECM1 EGF EGFR EIF4EBP1 ELANE EMP1 EPAS1
ERBB4 ERCC2 ERCC3 EREG F2RL1 F3 FABP1 FANCC FGF1 FGF2 FGF7 FHL5 FN1 FOS FOSB FOXA2 FOXJ1 FOXP1 FOXP3 GAS2L2 GATA3 GLRX GORASP1 GPR17 GPX4
GRAP2 GSK3B GSTK1 GSTM1 GSTP1 GSTT1 GUCA2A GUCA2B GZMB HAS2 HAS3 HAVCR2 HGF HIF1A HLA-A HLA-B HLA-DQA1 HLA-DQA2 HLA-DRA HLA-DRB1 HLA-G HMGB1 HOXD13 HPGDS HPSE
HSD11B1 HYAL1 HYDIN ICAM1 IDO1 IFNA1 IFNA13 IFNB1 IFNG IFNL1 IFNL2 IFRD1 IGF1 IL10 IL13 IL13RA2 IL17A IL17B IL17F IL17RA IL17RB IL18R1 IL19 IL1A IL1B
IL1R2 IL2 IL21 IL22 IL22RA1 IL23A IL25 IL31 IL33 IL33R IL36R IL37 IL4 IL4R IL5 IL6 IL9 IL9R ITGAX ITLN1 JUN JUNB JUND KDM2B KIF3A
KIT KITLG LCN2 LEP LEPR LGALS1 LGALS9 LOC653486 LRRC56 LRRK2 LTB4R LTB4R2 LTC4S LUM LYST MAPK1 MAPK14 MAPK8 MARVELD2 MBL2 MCIDAS MIF MMP1 MMP2 MMP9
MNT MOK MPO MRC1 MSX2 MT-CO1 MT-CO2 MTOR MUC2 MUC4 MUC5AC MUC5B MUC6 MUC8 MYD88 MYDGF MYRF NES NGF NKX2-1 NME8 NOS2 NOSTRIN NOTCH1 NOX1
NOX4 NR1I2 NR3C1 NTF3 OCLN ODAD1 ODAD2 ODAD3 ODAD4 OFD1 ORAI1 OSM P2RY2 PCNA PDE4D PDGFB PEBP1 PGA3 PGA4 PGA5 PIK3CD PLA2G10 PLA2G1B PLA2G2A PLA2G2D
PLA2G2E PLAT PLAU PLB1 PLG POLDIP2 POSTN POTEM PRDX5 PTGDR PTGDR2 PTGDS PTGER2 PTGS1 PTGS2 PTPRC RAG1 RBM45 REG1A RELA RNASE2 RNASE3 RNF19A RNPEP RPE65
RPGR RSPH1 RSPH3 RSPH4A RSPH9 S100A7 S100A8 S100A9 SCGB1A1 SCGB1C1 SCGB2A1 SCGB2A2 SCGB3A1 SCGB3A2 SDC1 SELE SELP SERPINA3 SERPINE1 SERPINH1 SFTPA1 SFTPA2 SFTPB SIPA1 SIRT1
SIRT6 SLC12A4 SLC22A4 SLC26A4 SLC4A4 SLC4A8 SLC52A1 SLC5A8 SLC9A1 SLC9A2 SLC9A3 SLCO6A1 SMAD2 SMAD3 SMARCA4 SMN1 SMN2 SOCS1 SOCS3 SOD3 SPAG1 SPAG11A SPAG11B SPAM1 SPDEF
SPINK5 SPP1 STAT1 STAT2 STAT3 STAT5A STAT5B STATH STK11 STK36 SYT1 SYVN1 TAC4 TAP1 TAP2 TAPBP TBX21 TEAD1 TERT TFAP2A TFF1 TFF3 TFPI TGFB1 TGFB2
TGFB3 TGM2 THBD TIMP1 TLR1 TLR2 TLR3 TLR4 TLR9 TM7SF2 TMEM258 TNC TNF TNFRSF1A TNFRSF1B TNFRSF25 TNFRSF8 TNFRSF9 TNFSF11 TNFSF13 TNFSF13B TNFSF4 TNFSF8 TNNC1 TP53
TP63 TP73 TRAF3IP2 TRAF6 TREM1 TRPA1 TRPV1 TRPV3 TRPV4 TSLP TWIST1 TXN UBE3C UVRAG VCAM1 VDR VEGFA VIM VPS51 WNK1 WNT5A XRCC1 YWHAZ ZMYND10

Link: https://www.disgenet.org/browser/0/1/0/C0027430
